Organism: Homo sapiens
Source: Probes & Drugs

Targets (4):
- PIK3CA (phosphatidylinositol-4,5-bisphosphate 3-kinase catalytic subunit alpha): biochemical pActivity 9.0; cellular pActivity 8.19
- PIK3CB (phosphatidylinositol-4,5-bisphosphate 3-kinase catalytic subunit beta): biochemical pActivity 7.57; cellular pActivity 8.85
- PIK3CD (phosphatidylinositol-4,5-bisphosphate 3-kinase catalytic subunit delta): biochemical pActivity 8.77
- PIK3CG (phosphatidylinositol-4,5-bisphosphate 3-kinase catalytic subunit gamma): biochemical pActivity 7.5

Compound: Compound 10w
